# Lymphoma, Large-Cell, Anaplastic

Organism: Homo sapiens
Source: Comparative Toxicogenomics Database

Marker or mechanism genes (7):
- ALK (ALK receptor tyrosine kinase): PMID 16151469, 19503098, 21345110, 22155737, 22920921
- HSP90AA1 (heat shock protein 90 alpha family class A member 1): PMID 17157164
- NPM1 (nucleophosmin 1): PMID 19503098
- RELA (RELA proto-oncogene, NF-kB subunit): PMID 17261581
- STAT3 (signal transducer and activator of transcription 3): PMID 22155737
- TNFRSF8 (TNF receptor superfamily member 8): PMID 10908157, 17261581
- TWIST1 (twist family bHLH transcription factor 1): PMID 22155737

Identifier: MESH:D017728
